# rigid

Organism: Homo sapiens
Source: Harmonizome dataset GeneRIF Biological Term Annotations
Set type: biological term
Association: gene-biological term associations from literature-supported statements describing functions of genes
Measurement: association by literature curation

Genes (28):
ADRB2, CD4, CDK2, CXCL12, CYP2C9, DOCK2, ELMO1, F2R, GZMK, IFNAR2, IGL, IL1RAP, LAMA2, LHX3, LMNA, PEX5, PRL, PTPRM, SAA1, SELENON, SLC6A4, SNCA, TNFSF10, TRAF6, TRPV6,
TTN, TYRP1, VPS29
